Gene set: DAPK2
Species: Homo sapiens
Database: Harmonizome dataset KEA Substrates of Kinases
Description: death-associated protein kinase 2. This gene encodes a protein that belongs to the serine/threonine protein kinase family. This protein contains a N-terminal protein kinase domain followed by a conserved calmodulin-binding domain with significant similarity to that of death-associated protein kinase 1 (DAPK1), a positive regulator of programmed cell death. Overexpression of this gene was shown to induce cell apoptosis. It uses multiple polyadenylation sites. [provided by RefSeq, Jul 2008] (NCBI Entrez Gene Database, 23604)
Link: http://www.ncbi.nlm.nih.gov/gene/23604
Set type: kinase
Association: substrate-kinase associations from low-throughput or high-throughput phosphoproteomics data
Measurement: association by data aggregation

Genes (5):
- CAMK2A (calcium/calmodulin dependent protein kinase II alpha)
- CAMKK2 (calcium/calmodulin dependent protein kinase kinase 2)
- DAPK1 (death associated protein kinase 1)
- DAPK2 (death associated protein kinase 2)
- STX1A (syntaxin 1A)
